Organism: Caenorhabditis elegans
Source: WormEnrichr library GO Biological Process GeneRIF Predicted zscore
Set type: genes predicted for the term from their co-expression with genes already linked to it

Genes (200):
acl-8, acly-2, acs-13, acs-19, acs-4, bath-40, C01F1.6, C10G11.6, C14B1.7, C17G10.1, C17H12.2, C27D9.1, C50E3.5, car-1, cbd-1, cct-2, cct-6, cct-7, cct-8, cdc-48.1, cdc-48.2, ced-3, cept-2, cey-2, cey-3,
cgh-1, chin-1, chs-1, clk-2, cpar-1, cpb-3, cpg-1, cpg-2, cpg-3, cpn-1, csr-1, cul-3, cye-1, cyp-31A2, cyp-31A3, cyp-31A5, D1044.6, dab-1, dagl-2, daz-1, dgtr-1, dpf-5, dro-1, egg-1, egg-2,
egg-3, egg-6, elli-1, erfa-3, exos-4.2, F31F6.1, F41H10.3, F43D2.2, F44E7.4, F45F2.10, F54D11.3, F54E12.2, F56C9.6, fkb-6, gfat-1, gfat-2, gla-3, gld-1, gld-4, gldi-2, gldi-5, glh-2, gln-5, gtbp-1, H04D03.2,
H05L14.2, hpo-40, hrde-1, hrpk-1, hsp-1, hsp-90, hxk-1, ife-3, ima-1, ima-2, imb-3, imph-1, inpp-4B, K04C1.5, K05C4.4, K09D9.12, K11H3.4, K11H3.8, K12D12.5, kars-1, kca-1, lotr-1, maph-1.2, marc-3, mars-1,
memi-1, memi-2, memi-3, mex-1, mex-5, mip-2, mre-11, mrp-4, mrp-7, msh-6, nars-1, nefr-1, nemp-1, nos-1, npp-14, npp-7, npp-9, oops-1, parp-1, pas-7, perm-1, pgl-2, pipp-4P, pitr-1, plk-3,
pod-1, ppm-1.A, prg-1, ptc-1, puf-10, puf-11, puf-3, puf-5, puf-8, pup-2, pygl-1, R04D3.3, R10H10.7, R119.1, rad-54.L, rev-3, rme-2, rml-1, rnp-8, rpl-11.1, rpn-1, rpn-5, rskn-1, sart-3, scav-2,
sep-1, slmp-1, sqv-1, sqv-2, sqv-4, sqv-5, T01C3.3, T04A8.7, T05H10.1, T09F3.2, T19B4.5, T21B10.3, T23H2.3, T24D1.3, tars-1, tbcd-1, tcc-1, trmt-6, tsn-1, uba-1, ubxn-3, ubxn-6, ufd-3, usp-4, vacl-14,
vbh-1, vha-7, vps-35, W06B4.1, wago-1, wago-4, wdr-5.3, wee-1.3, wrn-1, xnd-1, Y102A5C.5, Y41D4B.4, Y53C12A.11, Y54G11A.1, Y56A3A.16, Y57A10A.31, Y59A8B.21, Y65A5A.2, Y75B12B.1, zim-3, ZK637.6, ZK688.5, ztf-20, zwl-1, zyg-9

Set: regulation of translational initiation (GO:0006446)
